Gene set: PMC10273900-pat-0090-0166-s01.pdf-4-BRAF BRAF
Species: Homo sapiens
Database: Enrichr library Rummagene kinases
Study: PMC10273900
Set type: gene sets mined from supplementary tables of open-access papers
Resource: https://rummagene.com/

Genes (10):
PIK3CA, KRAS, PTEN, FBXW7, BRAF, NRAS, DDR2, SMAD4, TP53, AKT1
